ODC2 (Saccharomyces cerevisiae): relations recorded in curated interaction databases

ODC2 interacts with CCR4 (BioGRID) [PMID 29158339]; COX4 (BioGRID) [PMID 23864706]; NAB2 (BioGRID) [PMID 19840948].